Organism: Aspergillus nidulans FGSC A4
Source: Gene Ontology annotations
Aspect: biological process
Evidence codes: IEA electronic annotation; IMP mutant phenotype

Genes annotated directly (4):
- ANIA_01545 (protein phosphatase 2A regulatory subunit CDC55): involved in, IEA
- ANIA_01779 (protein serine/threonine kinase activating protein nimO): acts upstream of or within, IMP PMID:10194410
- ANIA_03450 (serine/threonine protein kinase CDC7): involved in, IEA
- ANIA_09413 (protein byrA): involved in, IEA

Further genes annotated to more specific terms (1):
ANIA_09467

GO term: negative regulation of exit from mitosis
Any process involved in the inhibition of progression from anaphase/telophase (high mitotic CDK activity) to G1 (low mitotic CDK activity).
Identifier: GO:0001100
Synonyms: down regulation of exit from mitosis; down-regulation of exit from mitosis; downregulation of exit from mitosis
Parent terms: is a regulation of exit from mitosis; is a negative regulation of mitotic cell cycle phase transition
Regulates: negatively regulates exit from mitosis
Child terms with annotated genes: mitotic spindle orientation checkpoint signaling (1)
